# SP3 (Sp3 transcription factor)

Organism: Homo sapiens
Source: ChEA3 tissue library, skin
Content: genes co-expressed with the factor in samples of this tissue

Co-expressed genes (300):
APPL1, MED13, OSBPL8, ARL5A, HIPK3, ZDHHC20, BCL2, ZNRF2, SELENOP, MAP3K2, DYRK1A, SESN3, MAP3K1, PANK3, RALGAPA1, BRWD1, FBXL3, RELCH, ARAP2, DSG1, MARCHF1, PURB, CLASP2, PPM1L, RMND5A,
SMCHD1, CD200R1, EPS15, ARHGEF12, ITGA9, UBR3, DMXL1, BRAF, PGAP1, ATP11B, GGTA1P, SMAD4, PPP4R3B, ARHGAP5, BACH1, GAB1, UBE3A, ZNF770, TMEM65, LNPEP, ZNF24, CTDSPL2, MBNL3, SPOPL, FRYL,
EPC2, PCF11, SMAD5, ZC3H12C, HOOK3, NAB1, UBN2, LRBA, FEM1B, PPM1A, ELK4, CNOT6L, TRIM33, FCER1A, ATG2B, NOTCH2, ARFGEF1, BLTP1, BTAF1, XRN1, WDFY3, MGAT4A, ITPRID2, TIAM1, TET2,
FBXO28, DICER1, NHLRC2, GPBP1L1, FAM135A, MBTD1, ZNF736, DSC3, ATP7A, ZC3H6, RIF1, TAF4B, ACAP2, RAPGEF5, INTS6L, ZNF507, ATAD2B, DOCK9, RAP2A, AHR, VPS13C, MIER3, LRRK2, HECTD1, SLC44A1,
ZC3H11A, NUFIP2, ARHGAP42, ATF7IP, GPR34, LRRC8B, IPMK, USP12, FGL2, GNB4, GALNT1, LIFR, GABPA, MS4A6A, DENND4C, ZNF644, PIK3C2G, OPA1, TC2N, DIP2B, ZBTB33, RORA, MFAP3L, TMEM64, PRKAR1A,
LPAR6, ABCA6, ITM2B, CYP39A1, CRYBG3, SMARCAD1, SPAG9, LY75, VCPIP1, ZNF704, CDK13, RAPGEF4, STRN, AKAP11, HERC1, P2RY14, GOLGA8N, FBXW7, MPP7, DCLK1, MATR3, XPO4, AFF1, PIKFYVE, NCOA2,
HIPK1, DDX17, ZBTB10, ITPR2, FHIP1A, SPTBN1, PREX2, PLEKHA1, DENND11, RABGAP1L, CCSAP, SLC40A1, SYNE2, MON2, N4BP2L1, ABCA5, TRAPPC8, NEBL, ATP8B4, PNRC1, ZBTB37, DDX6, DDX3X, SCEL, VPS36,
IDE, LONRF1, PTAR1, SUCNR1, BCL11B, LMBRD2, JAK2, HOOK1, ANGEL2, AP1AR, KDM7A, RETREG1, GAN, FBXL4, ZNF658, KL, GATM, SOS2, RASA2, HPGD, KLHL15, TAOK1, LANCL1, PUM2, PLEKHF2,
SNRK, CXADR, EIF4B, MIOS, CASD1, SNX13, MS4A4A, TMEM106B, BAZ2B, UTRN, MIB1, ARFGEF2, CFAP97, PAIP2B, ATL2, LPP, PIK3CA, BRWD3, PJA2, ZNF460, TBC1D4, RBM27, FOXO1, WDR26, EGLN1,
PLXDC2, ABCD3, HEATR5B, OGFRL1, AFTPH, MXI1, NMNAT3, ROBO1, CENPP, ANKRD12, TRPM7, MAF, SMARCA2, TLR1, KLHL24, TMEM168, MACF1, EMB, UBL3, MYO9A, DMD, TTC39B, WNT16, PPP4R3A, CD2AP,
RNASE6, RLIM, DOP1A, SMG1, CPEB2, ZBTB6, MRPS30, RNF144B, MYCBP2, SENP6, CEP350, OTUD7A, ATE1, PROS1, EXOC6B, MTURN, CEP192, CPVL, CUL3, STX7, WWP1, RBL2, AFDN, ANK2, ARID1B,
NR3C2, MNDA, IL33, ALG10B, RPL31, RAB27B, HOPX, LRCH1, SH3D19, DEPTOR, ZDHHC17, MYLIP, CENPC, UBR5, JMY, AP1G1, OXR1, KDM3A, CX3CR1, MEF2C, STT3B, PTGER3, CDK17, CLIP1, ASXL2
